utilization of carbon source: absent (isomaltose)
Saccharomyces cerevisiae S288C, Saccharomyces Genome Database phenotype annotations

Parent terms: is a utilization of carbon source: absent

Genes whose perturbation gives this phenotype (2):
- MAL11 (alpha-glucoside permease): null, classical genetics, also fails to utilize alpha-methylglucopyranoside PMID:20562106
- IMA1 (oligo-1,6-glucosidase IMA1): null, classical genetics, also fails to utilize alpha-methylglucopyranoside PMID:20562106
